idebenone
Homo sapiens, DSigDB

Evidence: PubChem bioassay activity

Targets (15):
- AR (androgen receptor): Potency 16.9301 uM; AR Potency (uM) 23.7101 uM
- BAZ2B (bromodomain adjacent to zinc finger domain 2B): Potency 50.1187 uM
- CHRM4 (cholinergic receptor muscarinic 4)
- CHRM5 (cholinergic receptor muscarinic 5)
- CYP19A1 (cytochrome P450 family 19 subfamily A member 1): Potency 29.8493 uM
- DLD (dihydrolipoamide dehydrogenase)
- DRD1 (dopamine receptor D1)
- GAPDH (glyceraldehyde-3-phosphate dehydrogenase)
- HSP90AA1 (heat shock protein 90 alpha family class A member 1)
- MCL1 (MCL1 apoptosis regulator, BCL2 family member)
- MPI (mannose phosphate isomerase)
- NOD1 (nucleotide binding oligomerization domain containing 1)
- PPARD (peroxisome proliferator activated receptor delta): Potency 26.6011 uM
- TDP1 (tyrosyl-DNA phosphodiesterase 1): Potency 4.7318 uM; Potency 5.9569 uM
- VDR (vitamin D receptor): Potency 44.6684 uM
